arcus senilis
Homo sapiens, Harmonizome dataset DISEASES Text-mining Gene-Disease Association Evidence Scores

OMIM mapping confirmed by DO. [SN]. (Human Disease Ontology, DOID_11342)

Set type: disease
Association: gene-disease associations from automated text-mining of biomedical literature
Measurement: association by text-mining

Genes (14):
- LCAT (lecithin-cholesterol acyltransferase)
- SPINK5 (serine peptidase inhibitor Kazal type 5)
- LDLR (low density lipoprotein receptor)
- APOA2 (apolipoprotein A2)
- COG2 (component of oligomeric golgi complex 2)
- KLHL17 (kelch like family member 17)
- LPA (lipoprotein(a))
- APOB (apolipoprotein B)
- PCSK9 (proprotein convertase subtilisin/kexin type 9)
- APOA1 (apolipoprotein A1)
- CETP (cholesteryl ester transfer protein)
- PRRC2A (proline rich coiled-coil 2A)
- ALB (albumin)
- APOE (apolipoprotein E)
